# GOBP_MORPHOGENESIS_OF_A_BRANCHING_EPITHELIUM

Organism: Homo sapiens
Source: MSigDB 2026.2.Hs, GO biological process

morphogenesis of a branching epithelium

Members (81):
BMP4, NOTCH4, COL4A1, MAGED1, NKX2-1, MDK, PKHD1, RASIP1, CITED1, SOX8, GLI2, EPHA2, ABL1, VEGFA, DLL4, HOXD11, TACSTD2, CASR, KDR, CTSH, TIE1, TMEM59L, CTNNB1, PAK1, SEMA3E,
MIR15B, FGF10, ENG, SFRP2, AGT, MYC, CELSR1, HOXB7, HS3ST3A1, CTSZ, WT1, HGF, SALL1, NKX3-1, HOXA11, TCF21, PKD1, PAX8, BTBD7, SIX4, FGFR2, SLIT2, SIRT6, TGFBR2, LGR4,
HS3ST3B1, SHH, GREM1, MET, TBX2, NRP1, BMP2, TGFB1, MKS1, SMO, NPNT, GDF2, AGTR2, CTNND1, SOX9, NOG, TNF, PAX2, MIR16-1, GDNF, FGF2, EDNRA, NRARP, SIX2, SIX1,
FGF1, LHX1, FOXD1, PKD2, SULF1, PDGFA

Exact source: GO:0061138
